Disease: Neurologic Manifestations
Species: Homo sapiens
Database: DisGeNET, all sources
UMLS: C0027854
Class: Finding

Score 0.3 or more (5):
- ATP7A (ATPase copper transporting alpha)
- GDNF (glial cell derived neurotrophic factor)
- PITX3 (paired like homeodomain 3)
- ALDH5A1 (aldehyde dehydrogenase 5 family member A1)
- CNDP1 (carnosine dipeptidase 1)

Score 0.1 to 0.3 (1):
- TP73 (tumor protein p73)

Score below 0.1, mostly text-mined (6):
HPRT1, KCNA1, KCNA2, KCNA6, PRODH, TSC1
